cytoskeletal part
Homo sapiens, Harmonizome dataset GO Cellular Component Annotations 2015

Any constituent part of the cytoskeleton, a cellular scaffolding or skeleton that maintains cell shape, enables some cell motion (using structures such as flagella and cilia), and plays important roles in both intra-cellular transport (e.g. the movement of vesicles and organelles) and cellular division. Includes constituent parts of intermediate filaments, microfilaments, microtubules, and the microtrabecular lattice. (Gene Ontology, GO_0044430)

Link: http://amigo.geneontology.org/amigo/term/GO:0044430
Set type: cellular component

Genes (1325):
AAAS AATF ABCA2 ABLIM1 ABLIM3 ACKR2 ACOT13 ACTA1 ACTC1 ACTG1 ACTN1 ACTN2 ACTN3 ACTN4 ACTR10 ACTR1A ACTR1B ACTR2 ACTR3 ACTR3B ACTR3C ADAM8 ADD1 ADD2 AFAP1L1
AGBL2 AGBL4 AGBL5 AHI1 AIF1 AIF1L AJUBA AK5 AKAP11 AKAP9 AKT1 ALDOB ALMS1 ALS2 AMOT ANKRD26 ANLN ANXA11 APC APC2 APEX1 APOE APP APPBP2 ARFGEF2
ARHGAP4 ARHGAP6 ARHGEF10 ARHGEF2 ARL2 ARL2BP ARL3 ARL6 ARL8A ARL8B ARPC1A ARPC1B ARPC2 ARPC3 ARPC5 ARPC5L ASPM ATAT1 ATF4 ATM ATP6V0D1 ATP6V1D AUNIP AURKA AURKB
AURKC AXIN1 AXIN2 B9D1 B9D2 BBOF1 BBS1 BBS2 BBS4 BBS5 BBS7 BBS9 BCAS3 BCL10 BCL2L1 BFSP1 BFSP2 BICD1 BICDL1 BIN2 BIN3 BIRC2 BIRC3 BIRC5 BIRC6
BIRC7 BIRC8 BLOC1S2 BMF BOD1 BOD1L2 BRCA1 BRCA2 BRSK1 BRSK2 BUB1B C10orf90 C2CD3 C2CD5 CALD1 CAMK2B CAMK2N2 CAMSAP1 CAMSAP2 CAMSAP3 CAP1 CAPG CAPN2 CAPN6 CAPRIN2
CAPZA1 CAPZA2 CAPZA3 CAPZB CARMIL1 CARMIL2 CASP14 CASP8 CBX1 CBX3 CC2D1A CCDC124 CCDC13 CCDC14 CCDC141 CCDC15 CCDC28B CCDC61 CCDC77 CCDC78 CCDC8 CCDC85B CCDC92 CCHCR1 CCIN
CCNB1 CCNB2 CCNF CCP110 CCSAP CCT2 CCT3 CCT4 CCT5 CCT6A CCT7 CCT8 CD2AP CDC14A CDC16 CDC20 CDC25B CDC27 CDC42 CDC42BPA CDC42BPB CDC45 CDC6 CDCA8 CDK1
CDK2 CDK5RAP2 CDK5RAP3 CDK6 CDKL2 CENPE CENPF CENPU CENPV CEP104 CEP112 CEP120 CEP126 CEP128 CEP131 CEP135 CEP152 CEP162 CEP164 CEP170 CEP170B CEP19 CEP20 CEP250 CEP290
CEP295 CEP350 CEP41 CEP43 CEP44 CEP55 CEP57 CEP57L1 CEP63 CEP68 CEP70 CEP72 CEP76 CEP78 CEP83 CEP85 CEP85L CEP89 CEP95 CEP97 CETN1 CETN2 CETN3 CFAP126 CFAP20
CFAP263 CFL1 CGN CGNL1 CHAMP1 CHD3 CHD4 CHEK1 CHMP1A CIAO1 CIAO2B CIB1 CILK1 CIMAP1D CIMAP3 CIRSR CKAP2 CKAP2L CKAP5 CLASP1 CLASP2 CLIC4 CLIC5 CLIP1 CLIP2
CLMP CLTC CLTCL1 CNN2 CNTLN CNTRL CNTROB COBL COP1 CORO1A CORO1B CPAP CPEB1 CPLANE2 CRHBP CRMP1 CROCC CRYAB CSNK1A1 CSNK1D CSPP1 CTAG2 CTDP1 CTNNB1 CTTN
CUL3 CUL7 CYLC1 CYLC2 CYLD CYP2A6 CYS1 DAAM1 DBN1 DBNL DCAF12 DCLRE1B DCTN1 DCTN2 DCTN3 DCTN4 DCTN5 DCTN6 DCX DCXR DDAH2 DDHD2 DDX11 DES DHX9
DIAPH1 DIDO1 DIS3L DISC1 DLC1 DLG1 DLGAP2 DLGAP5 DMTN DNAAF1 DNAH1 DNAH10 DNAH11 DNAH12 DNAH14 DNAH2 DNAH3 DNAH5 DNAH6 DNAH7 DNAH8 DNAH9 DNAI1 DNAI2 DNAJA3
DNAL4 DNALI1 DNHD1 DNM1 DNM2 DNM3 DPF2 DPYSL2 DPYSL3 DRC4 DSP DST DSTN DTL DVL1 DYNC1H1 DYNC1I1 DYNC1I2 DYNC1LI1 DYNC1LI2 DYNC2H1 DYNC2I2 DYNC2LI1 DYNLL1 DYNLL2
DYNLRB1 DYNLRB2 DYNLT1 DYNLT2 DYNLT3 DYNLT4 DZIP1 DZIP1L E4F1 ECPAS ECT2 EEF1A1 EFHC1 EIF6 ELL2 EMD EML1 EML2 EML3 EML4 EML5 EML6 ENAH ENKD1 EPB41
EPB41L2 ERCC2 ERCC6L ERCC6L2 ESPL1 ESPN EVC EVI5 EXOC7 EYA2 EYA3 EZR FAM110A FAM110B FAM110C FAM161A FBF1 FBLIM1 FBXL7 FBXO5 FBXW11 FERMT1 FERMT2 FERMT3 FEZ1
FGF13 FHL3 FHOD1 FHOD3 FIGN FKBP15 FKBP4 FLG FLII FLNA FLNB FLOT1 FMN1 FMN2 FMR1 FNIP2 FNTA FRY FSCN1 FSD1 FTCD FYN G6PD GABARAP GABARAPL1
GAS2 GAS2L3 GAS7 GCK GEM GEN1 GFAP GJA1 GNAI1 GNAI2 GNAI3 GNG12 GPER1 GRAMD2B GSDMC GSK3B GSN GTSE1 GYS2 HARBI1 HASPIN HAUS1 HAUS2 HAUS3 HAUS4
HAUS5 HAUS6 HAUS7 HAUS8 HCK HDAC3 HDAC4 HDAC6 HEPACAM2 HERC2 HID1 HNRNPK HOOK1 HOOK2 HOOK3 HSCB HSPA6 HSPB1 HSPH1 HYLS1 ID2 IFFO1 IFFO2 IFT122 IFT140
IFT172 IFT20 IFT22 IFT25 IFT27 IFT38 IFT43 IFT46 IFT52 IFT54 IFT56 IFT57 IFT74 IFT80 IFT81 IFT88 IGBP1 IKBKG ILK INA INCENP INO80 INVS IQCB1 IQGAP1
IQGAP2 IRAG2 IRS1 IST1 ITSN2 JAKMIP1 JTB JUP KAT2A KAT2B KATNA1 KATNAL1 KATNAL2 KATNB1 KBTBD8 KCNAB2 KEAP1 KIAA0586 KIAA0753 KIF11 KIF12 KIF13A KIF13B KIF14 KIF15
KIF16B KIF17 KIF18A KIF18B KIF19 KIF1A KIF1B KIF1C KIF20A KIF20B KIF21A KIF21B KIF22 KIF23 KIF24 KIF25 KIF26A KIF26B KIF27 KIF2A KIF2B KIF2C KIF3A KIF3B KIF3C
KIF4A KIF4B KIF5A KIF5B KIF5C KIF6 KIF7 KIF9 KIFAP3 KIFC1 KIFC2 KIFC3 KIZ KLC1 KLC2 KLC3 KLC4 KLHL21 KLHL22 KLHL42 KNCN KNSTRN KNTC1 KPTN KRIT1
KRT1 KRT10 KRT12 KRT13 KRT14 KRT15 KRT16 KRT17 KRT18 KRT19 KRT2 KRT20 KRT222 KRT23 KRT24 KRT25 KRT26 KRT27 KRT28 KRT3 KRT31 KRT32 KRT33A KRT33B KRT35
KRT36 KRT37 KRT38 KRT39 KRT40 KRT5 KRT6A KRT6B KRT6C KRT7 KRT71 KRT72 KRT73 KRT74 KRT75 KRT76 KRT77 KRT78 KRT79 KRT8 KRT80 KRT81 KRT82 KRT83 KRT84
KRT85 KRT86 KRT9 KRTAP1-1 KRTAP1-3 KRTAP1-4 KRTAP1-5 KRTAP10-1 KRTAP10-10 KRTAP10-11 KRTAP10-12 KRTAP10-2 KRTAP10-3 KRTAP10-6 KRTAP10-7 KRTAP10-8 KRTAP11-1 KRTAP12-1 KRTAP12-2 KRTAP12-3 KRTAP12-4 KRTAP13-1 KRTAP13-2 KRTAP13-3 KRTAP13-4
KRTAP15-1 KRTAP16-1 KRTAP17-1 KRTAP19-1 KRTAP19-2 KRTAP19-3 KRTAP19-4 KRTAP19-5 KRTAP19-6 KRTAP19-7 KRTAP19-8 KRTAP2-1 KRTAP2-2 KRTAP20-1 KRTAP20-2 KRTAP20-3 KRTAP21-1 KRTAP21-2 KRTAP21-3 KRTAP22-1 KRTAP22-2 KRTAP23-1 KRTAP24-1 KRTAP25-1 KRTAP26-1
KRTAP27-1 KRTAP29-1 KRTAP3-1 KRTAP3-2 KRTAP3-3 KRTAP4-1 KRTAP4-11 KRTAP4-12 KRTAP4-2 KRTAP4-3 KRTAP4-4 KRTAP4-5 KRTAP4-6 KRTAP4-8 KRTAP4-9 KRTAP5-1 KRTAP5-10 KRTAP5-11 KRTAP5-2 KRTAP5-3 KRTAP5-4 KRTAP5-5 KRTAP5-6 KRTAP5-7 KRTAP5-8
KRTAP5-9 KRTAP6-1 KRTAP6-2 KRTAP7-1 KRTAP8-1 KRTAP9-1 KRTAP9-2 KRTAP9-3 KRTAP9-4 KRTAP9-6 KRTAP9-7 KRTAP9-8 KRTAP9-9 LANCL2 LAS1L LASP1 LATS1 LATS2 LCA5 LCK LCP1 LDLRAP1 LIMA1 LLGL1 LMNA
LMNB1 LMNB2 LMNTD1 LMOD1 LMOD2 LMOD3 LOC100996750 LPXN LRIF1 LRP8 LRPPRC LRRC45 LRRC49 LRRCC1 LRWD1 LURAP1 LZTS2 MACF1 MAD1L1 MAD2L1 MAD2L1BP MAD2L2 MAEA MAF1 MAK
MAP10 MAP1A MAP1B MAP1LC3A MAP1LC3B MAP1LC3B2 MAP1LC3C MAP1S MAP2 MAP2K1 MAP2K2 MAP2K5 MAP3K11 MAP4 MAP6 MAP6D1 MAP7 MAP7D1 MAP7D2 MAP7D3 MAP9 MAPK1 MAPK14 MAPKAPK2 MAPRE1
MAPRE2 MAPRE3 MAPT MARCKS MARK2 MARK4 MASTL MBNL1 MCM3 MCPH1 MDH1 MEAF6 MED12 MED28 MEFV MIB1 MICAL1 MICALL2 MID1 MID1IP1 MID2 MKKS MKS1 MLPH MMS19
MNS1 MPHOSPH9 MPLKIP MST1R MTA1 MTCL1 MTPN MTUS1 MTUS2 MVB12A MYADM MYBPC1 MYBPC2 MYBPC3 MYBPH MYCBP MYH1 MYH10 MYH11 MYH13 MYH14 MYH15 MYH2 MYH3 MYH4
MYH6 MYH7 MYH7B MYH8 MYH9 MYL1 MYL11 MYL12A MYL12B MYL2 MYL3 MYL4 MYL5 MYL6 MYL6B MYL7 MYL9 MYLK MYO10 MYO15A MYO16 MYO18A MYO18B MYO19 MYO1A
MYO1B MYO1C MYO1D MYO1E MYO1F MYO1G MYO3A MYO3B MYO5A MYO5B MYO5C MYO6 MYO7A MYO7B MYO9A MYO9B MYOM1 MYOM2 MZT1 MZT2A MZT2B NAIP NARF NAV1 NCAPG
NCKIPSD NCOR1 NDE1 NDEL1 NDN NDRG1 NDRG2 NEBL NEDD1 NEDD9 NEFH NEFL NEFM NEIL1 NEIL2 NEK1 NEK2 NEK6 NEK7 NES NEURL4 NF2 NFE2L2 NHERF1 NICN1
NIN NINL NIT2 NLRC4 NME7 NOX4 NPHP4 NPM1 NRP1 NSUN2 NUBP2 NUDC NUDCD2 NUDT21 NUMA1 NUP107 NUP62 NUP85 NUSAP1 OBSL1 ODAD1 ODAD3 ODF2 ODF2L OFD1
OGT OLA1 OR2A4 ORC2 PAFAH1B1 PAK1 PALLD PARD3 PARP3 PARP4 PAWR PAX2 PBXIP1 PCGF5 PCM1 PCNA PCNT PDCD6IP PDE4D PDE4DIP PDLIM2 PDLIM7 PEA15 PGM5 PHF1
PHF7 PIBF1 PIN4 PINX1 PKD2 PKHD1 PKN2 PKP1 PKP2 PKP4 PLA2G3 PLA2G6 PLEKHA7 PLEKHG6 PLEKHH2 PLK1 PLK2 PLK3 PLK4 PNN POC1A POC1B POC5 POLB POLR3H
PPP1R12A PPP1R42 PPP1R9A PPP1R9B PPP2CA PPP2CB PPP2R3C PPP4C PPP4R2 PPP4R3A PPP4R3B PRC1 PRKACA PRKACB PRKAR2A PRKAR2B PRKCZ PROCR PRPF19 PRPH PSEN1 PSEN2 PSKH1 PSMA1 PSMB5
PSRC1 PSTPIP1 PTK2 PTP4A1 PTPN12 PTPN20 PTPN23 PXK PXN RAB11A RAB11FIP3 RAB11FIP5 RAB28 RAB6C RAB8A RABGAP1 RABL6 RAC1 RAC2 RAC3 RACGAP1 RAD51 RAD51D RADIL RAN
RANBP10 RANBP9 RANGAP1 RAP1GAP2 RAPSN RASSF1 RASSF10 RASSF3 RASSF5 RASSF7 RB1 RBBP6 RBM39 RCC2 RCSD1 REEP2 REEP3 REEP4 RELB RGCC RGS14 RHOQ RHOU RIC8B RIF1
RILPL1 RILPL2 RITA1 RMDN1 RMDN2 RMDN3 RNF19A ROCK1 ROCK2 RP1 RP2 RPGR RPGRIP1L RPL32 RPP25 RPS3 RPS6KA1 RPS6KA2 RPS7 RTRAF RTTN RUSC1 RUVBL1 SAA1 SACK1D
SARM1 SASS6 SBDS SCLT1 SCNN1A SCTR SCYL1 SDCCAG8 SELENOS SEPTIN1 SEPTIN11 SEPTIN12 SEPTIN2 SEPTIN6 SEPTIN7 SEPTIN9 SERP1 SFI1 SGO1 SH2B2 SH3GL1 SH3PXD2A SH3PXD2B SHANK2 SHROOM1
SHROOM2 SHROOM3 SHROOM4 SIRT2 SKA1 SKA2 SKA3 SKI SLAIN2 SLC16A1 SLC1A4 SLC25A5 SLC2A1 SLC8A3 SLF1 SLMAP SMAD4 SMC3 SNAP29 SNCG SNPH SNTB2 SNX10 SNX4 SORBS1
SPACA9 SPAG17 SPAG5 SPAG6 SPAST SPATA7 SPATC1 SPDL1 SPECC1L SPEF2 SPICE1 SPIN1 SPMIP4 SPMIP6 SPRY2 SPTA1 SPTAN1 SPTB SPTBN1 SPTBN2 SPTBN4 SPTBN5 SRC SRPRB SS18
SSNA1 SSX2IP STARD9 STAU1 STAU2 STIL STIM1 STK26 STMN1 STX1A STX1B SVIL SYBU SYNC SYNM SYNPO SYTL4 TACC1 TACC2 TACC3 TADA3 TAF1D TBC1D30 TBC1D31 TBC1D7
TBCA TBCB TBCC TBCCD1 TBCD TBCE TBL1X TBL1XR1 TCEA2 TCHP TCP1 TCP11L1 TEK TEKT1 TEKT2 TEKT3 TEKT4 TEKT5 TERF1 TFAP2A TFPT TLK2 TLN1 TMEM214 TMEM67
TMOD1 TMOD2 TMOD3 TMOD4 TNFAIP3 TNKS TNKS2 TNNC1 TNNC2 TNNI1 TNNI2 TNNI3 TNNT1 TNNT2 TNNT3 TOP2A TOPBP1 TOPORS TPGS1 TPGS2 TPM1 TPM2 TPM3 TPM4 TPPP
TPPP3 TPR TPT1 TPX2 TRAF5 TRIM32 TRIM54 TRIM55 TRIM63 TRIOBP TRIP4 TRPV4 TSC1 TSEN2 TSKS TSPYL2 TSSK2 TTBK2 TTC19 TTC28 TTC8 TTI2 TTK TTLL1 TTLL3
TTLL5 TTLL6 TTLL9 TUBA1A TUBA1B TUBA1C TUBA3E TUBA4A TUBAL3 TUBB TUBB1 TUBB2A TUBB2B TUBB3 TUBB4A TUBB4B TUBB6 TUBB8 TUBD1 TUBE1 TUBG1 TUBG2 TUBGCP2 TUBGCP3 TUBGCP4
TUBGCP5 TUBGCP6 TXNDC9 UBR4 UBXN6 UMOD UNC119 UPP2 USP2 USP20 USP33 UXT VANGL2 VCAM1 VIL1 VIM VPS16 VPS18 VPS37A VPS4A VPS4B VRK1 WASHC1 WASL WDR1
WDR35 WDR47 WDR62 WHAMM WHRN WIPF1 WRAP73 WRN XIAP XRCC2 XRCC4 YEATS2 YES1 YIF1A YWHAE ZFYVE19 ZFYVE26 ZMYND10 ZNF12 ZNF207 ZNF274 ZNF322 ZNF365 ZW10 ZYX
